Transcription factor: ZNF780A (zinc finger protein 780A)
Species: Homo sapiens
Database: ChEA3 tissue library, ovary
Content: genes co-expressed with the factor in samples of this tissue

Co-expressed genes (300):
TBC1D32, AC008746.5, RP11-390M11.1, DOCK11P1, ADAM21P1, SLC35G4, RPL23AP36, PABPC1L2B, CYP7B1, ZNF546, RP11-274J7.3, RP4-575N6.2, FBXO15, GIN1, NANOGNBP3, FTH1P23, RPS27AP2, DPH3P2, ZNF807P, RPL13P4, AC004893.10, GLRA3, TTC29, CTD-2540L5.9, CHEK1,
RPS20P24, PAIP1P1, CTD-2014B16.2, RP11-293A21.2, DDX31, RPS8P3, OR52X1P, CTD-3035D6.1, RP11-506B6.7, MYCT1, C6orf118, DHX9P1, GS1-44D20.1, NPIPA8, RALGAPA1P1, ZNF326, RP5-827C21.1, GAB3, RP11-416N13.1, ANKRD13C, TUBGCP5, SETP4, RP11-388M20.7, PDE4DIPP4, FEM1AP4,
AMN1, SNX18P3, RP11-211N8.3, KCNQ5, SPDYE9, FKBP14, PECR, KAT2A, NPIPA5, POU6F1, SEC14L5, ATXN1, CTD-2521M24.4, FOXI3, CFAP46, SPDYE11, RP11-578F21.3, P2RX3, MTND2P12, FANCE, GAPDHP46, METTL5, TPST1, EEF1A1P22, SERINC4,
EEF1A1P15, AL023806.1, RALGAPA2, KRT2, TM4SF20, STXBP4, MED18, NPM1P26, SUCLG2P2, ZNF347, ACBD4, RABGAP1L, MTCO3P22, LAGE3P1, SETD4, RP11-989E6.13, CNOT2, TRIM13, KHDRBS3, RNF122, NLRP13, ICA1L, HNRNPA1P14, GS1-124K5.12, DTWD2,
MTND6P3, HSP90AB3P, ZNF286A, MAST1, STEEP1, ZNF197, KRT18P31, ZNF415P1, SH2D1B, RP11-176H8.1, AC003002.6, LRIG2, TTLL5, PGAM4, NOL12, DUOX1, DENND2D, HOGA1, ATP6V1G2, SLC25A16, FDPSP7, SHC3, BCLAF3, CMSS1, RP4-730K3.3,
MIOX, MTO1, DNAJC12, LRRC2, TRNT1, DOK2, SPDYE10, SYNJ1, RNF8, RPL7P41, CHEK2, NDUFB4P11, CH17-472G23.4, ERVW-1, RPS6P25, RPL5P4, FEM1C, RABL2A, ZNF667, CRLF2, RP11-510I21.1, MUC6, ZNF577, CHST5, VWA5B1,
CRYGN, CLPX, AF011889.5, CALML4, MTCO1P1, RBM11, TRIM22, MKRN5P, NBPF3, FTH1P20, LINC00674, RP11-390P2.2, KLF17P1, NAB1, RSKR, KAT8, ZNF821, ANKRD26, IFT22, ZBTB39, GAPDHP40, KLHL20, EEPD1, PODNL1, ZNF558,
TMEM213, GPRASP3, RP11-483G21.3, GTF3C2, BBS1, TBC1D8, CTD-2311M21.2, SUZ12P1, NOL10, ZBTB35, DRAXIN, CFAP74, MTMR14, DEMA1, EEF1A1P27, TMEM232, SMG9, PAEP, SWAP70, SDF2, MARCKSL1P2, ZNF665, NBPF13P, KIF19, HOPX,
HAVCR2, TMEM236, GFRA2, SIGLEC15, KCNC2, ZNF554, DMP1, CLCC1, OPRM1, RP11-849H4.2, FAM184B, SELE, TAPT1, RBMXL1, PTDSS1, LNX2, PEX1, AP000295.9, PIK3C2B, EFCAB6, TBC1D3JP, LRRC38, RP11-15G8.1, SPECC1, XRRA1,
FAN1, RP11-65N13.6, EEF2KMT, USP6NL, THAP5, SUGT1P3, TMEM256-PLSCR3, EPHX4, SLC14A1, AIPL1, CCDC40, SLC16A14, ZNF780B, ZBTB3, AC110926.4, ANKRD20A19P, CFAP43, CTD-2369P2.10, CORO2A, TLR5, OR8R1P, OLIG1, KLHDC10, ZNF333, DEAF1,
TRIM71, NPAP1, SART3, CD300A, HSP90AA2P, XKR9, CFAP44, RP11-92K2.2, IL20RA, CIRBP, FASLG, DBR1, ZNF226, ZWILCH, IL15, RP11-162G10.1, RPS11P6, RPF1, CLEC4C, AC096579.13, EEF1A1P29, TMEM186, ENO1P1, SLC14A2, PMCHL1,
MS4A10, PRXL2C, KIAA1755, ERFE, ST6GALNAC5, AGO2, ACBD3, RASA2, HLA-DQB2, AL354828.1, CMKLR1, RP11-302B13.5, KIFAP3, RP1-179P9.3, ZNF438, PRKN, RIPK4, DALRD3, RP11-425L10.1, KIF16B, SAMD8, ETF1P2, CHIT1, FAM227A, SEPTIN7P9
